# transcription-dependent tethering of RNA polymerase II gene DNA at nuclear periphery

Organism: Mus musculus
Source: Gene Ontology annotations
Aspect: biological process
Evidence codes: IBA biological aspect of ancestor; IMP mutant phenotype

The chromosome organization process in which the DNA sequence containing a gene transcribed by RNA polymerase II is maintained in a specific location at the nuclear periphery. In S. cerevisiae, this process involves cis-acting DNA sequences such as the TATA box and upstream activating sequence (UAS) elements, trans-acting transcriptional activators, and also the 3'-UTR of the transcript.

Genes annotated directly (4):
- Ldb1 (LIM domain binding 1): involved in, IMP PMID:20570862
- Nup133 (nucleoporin 133): involved in, IBA
- Nup155 (nucleoporin 155): involved in, IBA
- Rae1 (ribonucleic acid export 1): involved in, IBA

Further genes annotated to more specific terms (4):
- Pcid2 (PCI domain containing 2)
- Nup160 (nucleoporin 160)
- Nup98 (nucleoporin 98)
- Nup107 (nucleoporin 107)

Identifier: GO:0000972
Parent terms: is a chromosome organization
Child terms with annotated genes: post-transcriptional tethering of RNA polymerase II gene DNA at nuclear periphery (4)
